Organism: Mus musculus
Source: Rat Genome Database disease ontology annotations
Evidence codes: IAGP association of genotype and phenotype; ISO sequence orthology

Genes annotated directly (1):
- Gnmt: IAGP from MouseDO; ISO from OMIM

Disease: glycine N-methyltransferase deficiency
A hypermethioninemia characterized by autosomal recessive inheritance of persistent isolated hypermethioninemia without cystathionine beta-synthase deficiency, tyrosinemia type I, or liver disease that has material basis in homozygous or compound heterozygous mutation in the GNMT gene on chromosome 6p21.
Identifier: DOID:0111037
Synonyms: GNMT deficiency; GNMT-related condition; hypermethioninemia due to glycine N-methyltransferase deficiency; hypermethioninemia due to GNMT deficiency
Parent terms: is a hypermethioninemia
